Gene list: MP:0001879 abnormal lymphatic vessel morphology
Species: Mus musculus
Database: Enrichr library MGI Mammalian Phenotype 2017
Set type: genes associated with a phenotype

Genes (24):
- Angpt2 (angiopoietin 2)
- Angptl4 (angiopoietin-like 4)
- Cdh5 (cadherin 5)
- Clec1b (C-type lectin domain family 1, member b)
- Cyp51 (cytochrome P450, family 51)
- Efnb2 (ephrin B2)
- Flt4 (FMS-like tyrosine kinase 4)
- Gdf2 (growth differentiation factor 2)
- Gjb2 (gap junction protein, beta 2)
- Ighm (immunoglobulin heavy constant mu)
- Tbx1 (T-box 1)
- Nf1 (neurofibromin 1)
- Pdpn (podoplanin)
- Pik3ca (phosphatidylinositol-4,5-bisphosphate 3-kinase catalytic subunit alpha)
- Plcg2 (phospholipase C, gamma 2)
- Ppp1r13b (protein phosphatase 1, regulatory subunit 13B)
- Prox1 (prospero homeobox 1)
- Rag1 (recombination activating 1)
- Ramp2 (receptor (calcitonin) activity modifying protein 2)
- Sox18 (SRY (sex determining region Y)-box 18)
- Tie1 (tyrosine kinase with immunoglobulin-like and EGF-like domains 1)
- Vegfa (vascular endothelial growth factor A)
- Vegfc (vascular endothelial growth factor C)
- Vezf1 (vascular endothelial zinc finger 1)
